autosomal recessive intellectual developmental disorder 51
Homo sapiens, Alliance of Genome Resources disease annotations

An autosomal recessive intellectual developmental disorder that has material basis in homozygous mutation in the HNMT gene on chromosome 2q22.

Identifier: DOID:0081214
Synonyms: INTELLECTUAL DISABILITY, AUTOSOMAL RECESSIVE 51; Mental Retardation, Autosomal Recessive 51; MRT51
Parent terms: is a autosomal recessive intellectual developmental disorder
Evidence codes: IAGP association of genotype and phenotype

Associated genes (1):
- HNMT (histamine N-methyltransferase): implicated, IAGP
